Organism: Saccharomyces cerevisiae
Source: YeastEnrichr library PPI Hubs BioGRID 2018
Set type: interaction partners of the named gene

Genes (79):
RPC82 UBC9 BFR1 TOM1 PRP43 TIF6 MRP13 IMD3 TIF4631 RPS22B SBP1 RPL31A NOP7 BRE5 NOC4 SPB4 BUD20 DBP10 SPB1 DRS1 CIC1 RPL7A RPL27A HSP82 VAM6
RPL2A SPT3 PRP16 RRS1 YRA1 RVB1 RPL6A NOP4 MSS116 DHH1 ERB1 EBP2 SSA1 BCK1 MMS22 RTK1 RPL8B CRM1 NOP15 MYO1 NIP7 PUF6 HHF1 NUG1 RPL36B
UBP3 RLP7 MRT4 CBF5 ARX1 TRK1 RPL20A PSG1 RPL1A CDC5 NOG1 RPL9A DBP7 XRN1 IMD2 GIS2 RPL11A KRI1 ULP2 NOP58 RPL5 RPL30 RPF2 RPL7B NOP2
CDC24 SSB2 RRP5 NOC2

Gene list: NOP13
